# cardiac conduction system development

Organism: Macaca mulatta
Source: Gene Ontology annotations
Aspect: biological process
Evidence codes: IEA electronic annotation

The process whose specific outcome is the progression of the cardiac conduction system over time, from its formation to the mature structure. The cardiac conduction system consists of specialized cardiomyocytes that regulate the frequency of heart beat.

Genes annotated directly (1):
- BMPR1A (bone morphogenetic protein receptor type 1A): involved in, IEA

Further genes annotated to more specific terms (11):
TBX5, IRX3, TBX18, ISL1, DSG2, NOTCH1, TBX3, SHOX2, MAML1, GATA6, MESP1

Identifier: GO:0003161
Synonyms: cardiac impulse conducting system development; heart conduction system development
Parent terms: is a cardiac muscle tissue development
Child terms with annotated genes: atrioventricular node development (4); sinoatrial node development (7); His-Purkinje system development (3)
